# tubulin N-acetyltransferase activity (GO:0019799)

Organism: Homo sapiens
Source: miEAA, GO Annotations indirect mature

microRNAs (39):
hsa-miR-100-5p hsa-miR-106a-5p hsa-miR-106b-5p hsa-miR-1197 hsa-miR-1292-3p hsa-miR-17-5p hsa-miR-20a-5p hsa-miR-20b-5p hsa-miR-216b-3p hsa-miR-23a-3p hsa-miR-26b-5p hsa-miR-296-3p hsa-miR-338-3p hsa-miR-3622a-5p hsa-miR-3646 hsa-miR-376c-3p hsa-miR-4252 hsa-miR-4423-3p hsa-miR-4530 hsa-miR-4537 hsa-miR-4649-5p hsa-miR-4668-5p hsa-miR-4793-3p hsa-miR-508-5p hsa-miR-519a-3p
hsa-miR-519b-3p hsa-miR-519c-3p hsa-miR-519d-3p hsa-miR-526b-3p hsa-miR-548az-5p hsa-miR-548t-5p hsa-miR-5582-5p hsa-miR-603 hsa-miR-6729-5p hsa-miR-766-3p hsa-miR-7703 hsa-miR-8064 hsa-miR-8485 hsa-miR-93-5p
